Sgf11 (SAGA associated factor 11kDa)
Drosophila melanogaster, TFLink, small- and large-scale evidence

Targets (3507):
wrm2, lectin-22C, CG14990, RpL35-RA, nesd, CG9302, xmas, Vps29, CycA, grsm, frj, Uck, Axn, mei-217, AlstR-RB, BOD1, Rho1, CG13667-RB, Baldspot, mRpS18C, Pli, CG31125, CG6695, dup, osa,
HnRNP-K, Ip259, janA, qkr58E-3, Usp39, RhoGAPp190, Hydr1, gb, Ric, pcx, Vha16-1, Tmf, Ent1, mthl1, p24-1, mRpL55, Rtnl1, CG11180-RA, CG11030, Tfb1, ppk5, CG4970, tok, mia-RB, blp,
CG42260, tra2, tank, Unc-115a, CG11050, Der-1, Nmnat, trx, Gga, Doa, a6, Clic, CG13784, PPP1R15, CG42353, Ran, CG5273, UbcE2H, Nelf-E, CG31678, CG11180, mIF2, rho-7, Naa30A, CG16717,
hppy, Wdr33, pre-mod(mdg4)-N, CG42516, Mitofilin, CG34033, CG31342, scny, Caf1-180, CG14646, CG17681-RA, wdn, jvl, ecd, wac, Kpc2, HP4, CG18731-RA, CG18213-RB, CG44286, MED19, pkaap, Cks30A, gudu, PGAP1,
pps-RA, sina, CG7789, Utx, ana3, wge, Dpm2, atl, CG2246, Eglp1, CG7326, e(r), Orc2, loco, Syx17, Top1, Sirt2, CG31141, CG18259, Snx6, Grip, CG8229, CG10286, RhoGAP68F, CG7156,
Pen, regucalcin-RD, Rga, Uba1, lds, GlyRS, Rcd-1, CG15744-RA, Alh, bark, CG7791, CG14220, Pfdn5, Clp, beta-PheRS, mib1, CG7564, CG33155, Eb1-RA, RabGGTa, sno, CG43191, lilli, Ptpa-RA, Rme-8-RA,
Prim2, mor, CG3808, Past1-RB, Wdr62, Hml, P58IPK, RpS14b, Prosalpha7, M6, CG11975, nonA-l, yki, ATPsynCF6, Sry-alpha, CG17746, CG6479, mh, Gint3, CG14995-RD, Nup75, Pp1alpha-96A, CG11776-RA, Dredd, mRpS5,
sws, CG4826, Tusp, CG10098, CG32452-RB, l(1)G0320, Vrp1-RE, CG2685, CG4452, CCT3, CG40191, gukh, lt, CG3793, sgg, CG31122, MRG15, TrpRS, VhaM9.7-a, tea, CG15525, Fit1, CG6664, Cdep, Tomosyn,
RtcB, CG12702, Dpm3, PlexB, Pgi, CG11882, kuk-RB, mei-W68, sowah, Liprin-alpha, CG2217, Mkp, CG31041, CG2116, gs, Atxn7, CG14903, Rab11, RpL15, barc, CG6788, Girdin, Tsp39D, Lac, RYBP,
eIF4E1, Gpat4, ey, CG33679-RA, pelo, und, CG32756, CG3008, Nhe3, eEF5, swm, Hyls1, Cdc50, l(3)L1231, Capr, caz, Kua, RhoGAP15B-RB, CG33062, Klp98A, cg, GlcAT-I, C3G, Npc2b, CG32767-RB,
ewg, Zir, SMSr, Ank, baz, Tango6, U4-U6-60K, Ercc1, CG15025, stx, twin, MCTS1, CG12851, vih, CG14285, mxc-RA, Sec3, l(1)G0020, kuk, MESR6, mof, zf30C, Arl4, Vps20, CG31120-RB,
Naxe, Helz, CG9084, galectin-RA, CG7966, Dhpr, CG15536, RpLP0-like, Usp30, velo, vsg, CG14995-RC, RNaseX25, muc, CG4332, chm, CG32452, CG16804, Fur1, PAN3, kto, RpLP2, S6KL, trsn, CG17574,
tzn, CG9406, Pms2, Rpt4, CG15609-RE, CG14795, Mfe2, Pabp2, CG4927, Psa, Det, CG3862, CG17562, CG8191, ArgRS, Lamp1, mTTF, CG3679, CG34140, feo, Sec61alpha, mRpL34, VhaM9.7-b, CG12391, Orc6,
CG17078, Hacl, pre-mod(mdg4)-O, Nep1, trio, Cyfip, MEP-1, Hrs, Eb1, CG32280, Rb97D, dgrn, GstO1, mus101-RA, arx, nemy, HDAC3, Pat1, CG6547-RA, Patronin, GCS1, Ostgamma, Trc8, fs(1)h, CG32573,
Apc, TM9SF3, Zip102B, CG14478, sax-RB, CG1371, Ald1, TP53INP, CG13373, dUTPase, CG5276, Mtmr6, Zip48C, Rtnl2, Pka-R1, mEFG1, Pbp49, tsu, Pex10, l(2)not2, COX8, GckIII, Tdrd3, Hmt-1, Pfdn1,
Gcn2, pths, Rpn6, Mms19, Sbds, Naa20A, msps, CG14645, CG10904, Akt, Spg7, CoRest, Mau2, EndoGI, CG31381, NSD, Not3, mRpL41, CG17337-RA, Pvr-RF, RpL23, 14-3-3epsilon, fl(2)d, CG18659, Meics,
dmrt93B, Unc-76, Mgat2, CG32313, Galphaq, par-1, CG1809, l(2)34Fd, CG9626, CG10445, l(2)05714, lili, ana1, Dap160, neur, lmgB, CG9902, rb, HIP-R, Muted, MED14, CG5346, Idh3b, aurA, hang,
SMC3, CG40191-RB, Pus10, CG31381-RA, CG17734-RB, RpS30, pre-mod(mdg4)-AA, SRPK-RB, CG10576, DPCoAC, Rae1, LanB1, CG14657, c12.1, p190, CG5004, Psa-RA, CG3309, mop, LysB, CG11779-RB, CG2225, goe, CG7878, Pp2C1,
cdi-RA, Mvb12, Spps, Nrg, Agpat4, CG42724, Rab21, Galphas, SC35, SNRPG, Arf1, dgt4, CheB93b-RA, sofe, CG31109, Mat1, gammaCOP, Syx16, Alg3, E3, CG31169, dmpd, RecQ5, Prosalpha4, wcd,
Pcyt1, Rcc1, CG17343, SCCRO4, Mob4, fln, ND-19, Pep, Reck, Spindly, Tango2, CG33199, Cdk7, RNaseZ, Cyt-b5, CG33111, CG13949, iPLA2-VIA, Pif1A, NijB, CG34015, spg, RPA3, CG15213, UbcE2M,
CG34345, CG14817, COX7C, Cul2, mdy, Usp5, ATPsynbeta, KdelR, CG11779, hfp, CG14196, Zdhhc8, Chc, opa, mRpS29, Hmt4-20, Nuf2, Pino, Hph, CG6805, CG3740, wap, ena, CG6083, Rim2,
CG15279, wcy, CG30122-RB, RpS5a, CG14244, CG9798, Fkbp39, Rpt6, RpL18A, DCAF12, Flacc, Irc, CG7130, sta, CG9300, tth, CG15308, l(3)80Fg, Sf3b1, MED8, Vps45, Vamp7, CD98hc, Spase22-23, Mbs,
GCC185, Ark-RB, Syx7, robo1, CCT8, CG2017, bic, Evi5, Polr2C, CG12010-RB, Vm32E, IKKepsilon, CkIIbeta, Kyat, Axs-RB, RpS16, ND-B12, Trp1, CG17127-RA, mRpL10, CG14464, Ote, katanin-60-RA, CG13001, dikar,
CG2921, Nsun5, dsh, CG32263-RA, RpL12, CG31626-RB, TfIIB, lic, RpL5, CG4455, CG6420, CG3618, CG15317, homer, Arms, Atg3, bel, Rab11-RB, CG14907, Rbf2, Gdi, Pka-C1, Rala, lin, kkv,
ldbr, Ssu72, Cdc14, CG8043, CG9304, CG42238, Mbs-RA, CG2747, CG3085, CCT7, CG17977, fs(2)ltoPP43-RA, PGAP2, RpS6, CG17490, lgs, CG34150, UQCR-14, ScpX, Rrp42, Vha13, CG9988, plu, l(3)05822, Ncoa6,
Magi, Adk2, Cdc27, SMC1, Arpc2, CG42268, CG9752, prominin-like, CG8405, Osi8-RA, Irp-1A, Wdr82, ftz-f1, CG2701, klar, CG18048, anne, CG42535-RA, Prosap, Srrm1, dah, CG5134, Ggt-1, Ubc2, Coq7,
Ifrd1, Camta, Faf2, Sgf29, Anp32a, Egfr, spd-2, CG33679, Pgant7, Snx27, mRNA-cap, CASK, CG10139, l(3)82Fd-RM, CG11964, lace, Psa-RC, Tom40, abs, CG16903, CG10874-RB, Irp-1B, Sse, pigs, CG42245,
ERp44, alphaTub84B, CG11403, apolpp, m-cup, CG42258, prod, Cdk9, Atg13, CG1943, polo, CG17327, ari-2, La, CG15435, Nmt, CG2790, CG43954, CG44532, U2af50, Taf8, HP1D3csd, colt, RpS4, CG7484,
CG42354, CG12929-RA, skd, CG32301, Nadk1b, Srp19, Caf1-105, RpS28b, beat-Ia, CG8173, Nf-YB, CG14321, Syt14, mTerf5, CG8810, Adat1, Ance, Alh-RI, Argk2, Top3beta, l(3)76BDm, Nthl1, Mhcl, mld-RA, CG10011,
Lhr, Phb1, CG3632, mld, Dek-RC, CG42697, nuf-RB, RpL7, Orc4, HtrA2, TfIIA-S, CG2993, CG30015, HDAC6-RB, Ggamma1, CG11504-RA, CG11168-RA, dgt1, jar, a10, CG14968, Lnk, Ccm3, mib2, CG10077,
lap, Tm1, Rpn11, Daxx, MTA1-like, CG31998-RA, CG12909, RpS11, CG2924, CG17834, Rlb1, CG15362, CG1116, CG32685-RC, rno, IKKbeta, CG12129, Not1-RE, Rab18, Ythdf, SppL, put-RA, Fen1, Ire1, mindy3,
Buffy, Rbcn-3A, CG11279-RA, Ras85D, Hip1, Septin5, CG6094, CG2938, rempA, Fibp, blw, CG3226, Gli, PPP4R2r, Pex23, Nipped-A, Prip, RpL3, CG32318, CG33635-RA, tra, Alr, CG12950-RA, CkIIalpha-i3, Ccdc58,
Vha16-5, raskol, jumu, InR, CG31898, drongo-RE, Nacalpha, CG12047, LPCAT, CG3198, Arp10, MKP-4, Set, Dark, eIF4H1, AnxB11, Dip2-RA, Ype, Spt20, Nmda1, dao, sky, Upf2, Brca2, raptor,
CG33232-RA, slim, Nlp, Alp1, CG5510, DCTN3-p24, VhaPPA1-1, CG3165, ORF1, Nsf2, eIF2gamma, pAbp, sw, Jra, Nf-YA, Dlc90F, CG3776, CG11555, CalpA, trio-RE, Asciz, CG32221, PhKgamma, conv, retm,
CG14312, crp, Rtf1, Etfb, N, CG6923, ave, del, RpL7A, Usp7, XNP, for, CG43102, cyr, ubl, MED25, Vps53, janB, Klp10A, Drep-2-RC, mRpL4, Hou, CG32782-RC, alpha-Man-IIb, Odj,
Kul, PI31, dgt3, Cadps, pit, CG2972, Remo, Roe1, hrg, Rab27, CG1622, Sps1, thr, CG1738, CycB3, Cul1, trr, sstn, Jupiter, skpB-RA, larp, IPIP, Fatp1, eEF1gamma, CG5674,
Atg14, sp3, dwg, CG7739, Grip71, Nnf1a, AlkB, CG15771, CtsB, c(3)G, CG8321, MED17, CG10353, Taf13, CG1812, Drice, RIC-3, mei-9, CDK2AP1, X11L, Slbp, SmD1, His3.3A, CG4854, Nadsyn,
MED28, unc-13-RC, CG5196, ken, CG8490, CG9674, CG42613, Tim22, His4:CG31611, mia, CG34033-RA, CG15601, drongo, CG14990-RA, CG1750, CG18273, form3, CG7006, MESK2, RpS10b, Pax-RF, Ssb-c31a, Zip99C, Grp170, SRPK,
CG30427-RC, CG33695, CG13917, CG12773, scramb1, CG8249, VhaSFD, l(2)05714-RB, Aladin, CG13192, Sec24AB, Hel89B, alc, Papss-RD, Hsp68, Pex5, CG33067, Prosalpha3, jigr1, CG31998, RpL27A, CG44774, Vha55, emb, Invadolysin,
cutlet, UQCR-C2, Socs16D, CG31798, CG12301, BcDNA, Gp150-RC, CG9609, CG30389, Ltn1, CG1677, Anp, CG5805, Chchd2, MED9, CG17689-RA, CG1902, CG42495, rngo, CG15160, B52, Secp43, Iswi, PIG-Wb, Ptip,
dgo, nwk, Dab, Ccdc85, Vps16A, Taf11, RpS27A, CG7600, Taf4, Pde11, CG6928, pasi2, CG8097, Nca, CG1764, BcDNA:LD21794, toc, cort, CG10949, Madm, CG42806-RB, Gpdh3, CG10600, CG8204, baf,
Hil, Mur11Da, Ptp61F, Saf6-RA, Psi, CG7386, Scm, Tim9a, pst, ZAP3, bwa, cana, CG43658, CG31033-RB, Vlet, Gk2, Nup58, CG6294, RpS9, Khc-73, CG1571, CG18011, gbb, unc, Arl2,
eIF5, bdwf, CG17068, raw, CG4440, CG13751, Tnpo-SR, CG9344, PheRS-m, Mybbp1A, CG13766, Cp190, wts, RpS13, cerv, Smyd4-4, mtsh, CG7101, RN-tre, Nab2, Pp4-19C, Eb1-RF, Usp2, CG8929, CG2519,
NdufA3, asf1, Nup37, CG2147, mrn, CG4645, Usp47, EndoA, Dyb, CG42360, CG11885, Phae1, Naa40, CG6470, CG17385, Rabex-5, Top2, lig, CG31232, Naa60, GCS2alpha, Rtnl1-RD, CG11714, Prat, SmD2,
ck, Mcm7, mnb, Vml, CG3038, CG42536, Bub3, pita, nonC, CG11980, IFT52, CG32194, ClC-c, PGAP5, ash1, CG13886, CG7785, CG2765, Deaf1, CG6685, mRpL35, CG14411, Ptp52F, CG4424, PolZ2,
CG31188, dlt, Ube4B, Eph, Brd7-9, P5cr-2, Pfrx, CG14408, mei-41, gft-RB, ND-13B, bol, Ubc4, Pef, pasi1, Nop17l, SelG, pho, GAPcenA, Uba3, Osbp, hay, unc-13-RB, CG4610, SF2,
Diap2, zpg, Haspin, mts, BcDNA.GH06032, CG17127, Orc5, Tnks, U3-55K, CG12075, mRpL13, GlnRS, prg, Tctp, Rab7, PRL-1, alph-RE, Usp15-31, CG8093, Ubqn, Cbp20, Oatp30B-RC, vlc, Ripalpha, COX7B,
Tmtc3, CG13366-RB, Arl5, Zn72D, mRpL42, Cdc7, spen, CG12099, Hira, trc, PIG-K, sut1, DUBAI, RpL17, Tom7, Dp1, Mrtf-RC, CG3732, CG11357, CG8839, stmA, Tmep, Ephrin, hyd, CG8195,
Sirt4, Atu, CG12112, SCCRO3, Pxt, Atx2, BcDNA.GH04637, CG1628, Vrp1, CG17841, mad2, roq, Cox17, Txl, Cep97, CG3253, sced, CG4174, Srp68, Sf3b2, rho-6-RB, CG12617-RA, CG14036-RA, CG17735-RB, Rbp1-like,
fax, Spec2, px, Hsepi, cype, Usp20-33, Pex12, CG14860, Zpr1, CG13339-RA, Hrb87F, CG1582, SERCA, Caper, boi-RD, chif, mRpL19, Manf, Rpt5, Stip1, CG18528, Sec63, nod, grau, Sbf,
dbo, Lst8, CG3436, 128up, eas, CG9346, Pdhb, lmgA, Rok, ras, galectin, CG7182, crol, Kr-h2, cpa, RpL10Ab, Setx, bai, HERC2, Psf1, mago, CG14971, ergic53, Lnpk, CG34348,
CG45100, NaCP60E, CG15916, l(3)82Fd-RN, Flo2, CG8617, boi, CG4282, CG45089, Srg3, ric8a, mkg-p, orion, drongo-RC, mRpL53, vap, CG33493-RA, RpL35, CG42271, CG13097, Pez, Rpn1, CG8578, TTLL5, asrij,
shg, prtp, PIG-S, Pglym78, CG11839, ChLD3, uncNacbeta, nwk-RA, qkr58E-2, RpL30, CG4049, Ant2, eRF3, CG10026, rad50, CG7509, Ubr1, Cubn2, CG7322, levy, shtd, CG10565, rgr, Cp110-RC, arr,
CG9641, S, CG7707, CG3777, Vps35, CG42340, Rab21-RC, Smg5, CG30349, Sac1, sordd1, CG3065, CG14130, sgll, eIF3d1, CG43066, eEF1beta, Syn2, Alp12, Nct, vib, CG14074, RpL8, CG9784, GluProRS,
Bap55, toc-RF, CG14667, RpL40, eIF2Bbeta, CG13692, Rab40, endos, CG18278, Mettl14, TrxT, CG1407, CG16736-RA, Nup93-1, Pym, ND-MLRQ, Tbp, Obp93a, Prosalpha5, Cnb, Gnf1, Atg5, Xpd, CTCF, MESR4-RB,
Bka, ppk29, twit, Mlc-c, Tusp-RC, TBC1D23, CycB, polybromo-RA, CG15439, Shc, E(Pc), CG4554, PIG-N, epsilonCOP, Su(H), CG6001, Rab10, Actn3, CG1105, Mtch, Gef26-RC, CG11360, CG31516, Nap1, Hsc70-4,
CG8298, CCT4, CG5114, Apt1, l(3)psg2, CG1636, CG31100, Nipsnap, Vha44, CG13087-RA, HIPP1, CG5592, gol, Fit2, Rab6, MFS16, CG14270, Sps2, Mst85C, Gbeta13F, CG6282, CG12772-RA, Hr96, Clc, put,
CG31367-RA, Trpgamma, Hcs, Liprin-beta, slgA, CG15267-RA, Pp2A-29B, Lrch, Dronc, CG32625, OstDelta, eIF1, kis, CG1824, CG14194, flw, tex, betaCOP, Graf, dp22, SamDC, Pop2, Spt7, SMC2, Rcd2,
CG15019, Pgant4, CG9917, Ugalt, Prp3, eIF3j, CG32107-RA, snf, CG15335-RB, ND-15, Bruce-RA, pic, Cerk, regucalcin, ire-1-RC, I-2, CG17090-RA, Coa7, cyst, eIF4G2, modSP, BTBD9, Trf4-1, rl, RpL27,
Regnase-1, vimar, SmD3, Dd, Dph4, CG5569, CG32483, Smug, CG6144, Fadd, Aatf, CG3358, CG7139, CG14435, Cip4-RB, ssp2, AMPdeam, Edem1, CG5793, udd, Bre1, CG17207, CG3402, plexA-RB, Mtp,
kst, betaTub56D, CG15237, CG34415-RC, eIF3c, KFase, 3, CG11597-RA, CG17648, simj, CG32306-RD, Rpt1, HUWE1, CG46312, CG16721, CG13671, CG32772, CG8366, xit, CCT6, mus302, Gorab, CG11398, Rbbp5, Trap1,
RpLP0, Bub1, CG6791, kkv-RC, CG13775-RA, Roc1a, tefu, CG7115, GatC, CG32767, her, CkIalpha, Hydr2, ush, RpS7, mthl9, Ocrl, sli, cpb, ball, PIG-B, Pi3K68D, Dis3, Taf1, Rpt3,
BcDNA.GH07921, rtv, Gclc, Spn77Bb, Ubc7, Cortactin, dhd, CG42788, Snp, Cnx99A, cno, CG11095, CG11560, Rpp20, CG12118, Ogdh, nej, Gale, RpL34b, Dyb-RC, CSN4, Np, l(3)82Fd-RQ, CG9175, osi,
ATbp, vig, Clbn, Rab30, bun, Rpn2, HemK2, Yip1d1, Dip-C, RpL11, CG4318, Poc1, BBS1, HSPC300, Cul3, CG10324, GlcT, pix, CG4831, CG14292, CG7881, CG2224, vls, Nepl8, Jon65Ai,
raptor-RA, c12.2, Hmgs, SH3PX1, pico, Brr2, Cyt-c-p, CG8079, qm, CG17734, CG6040, mldr, TH1, Xbp1, CG41128, Bsg, CG6761, CG5653, grp, Hacd2, CG10543, CG16972, Tnpo, CG2059, PICK1,
Bx, trbd, CG44194, RpL26, Spp, scrib, BcDNA.GH08789, bc10, Mcm6, Tpc1, Abcd3, CG31279, CG10512, CCHa1-R, CG11859-RA, fs(1)K10, CG11963-RB, Tim23, p53, ReepB, CG17712, Trx2, Cisd2, CG5946, CG8675,
CkIIalpha, CG3223, mei-P26, Spc25, trus, Spn88Eb, mod(mdg4), myd, Su(Tpl), Nufip-RA, Mkk4, CG17019, CG6324, MESR4, CG42238-RA, glu, CG2807, Itgbn, Tim17b1, cg-RF, CG34199, MED26, Set2, CG17159, Srp14-RB,
CG3702, Gpi1-RA, CG10347, CG12713, aqz, CG11756, CG3847, qkr54B, COX5B, Mfap1, Jwa, CG33465, Ack, CG7477, msl-1, CG4856, sba, CG34133, Pnn, Mpcp2, CG7987, CG13014, Tmem18, Fancd2, CG32133-RA,
noi, Drp1, Sgt1, Bx42, mRF1, eff, CDase, Reg-2, Sec13, ari-1, exd, RASSF8, Su(var)2-HP2, Nt5a, Fmr1, CG30387-RG, CG13912, Lis-1, wapl, CG10222, sktl, Pink1, mrj, kis-RC, Bet3,
spn-F, CG11839-RA, NiPp1, Ip6k, CG34396, flr, Teh1, gw, CG7227, Taf10b, Snap24, lva, dod, lark, CG42306, Vps36, v, RNASEK, CG7133, l(3)82Fd-RG, Ssadh, ND-B8, CG8814, CG11362, Dus4,
cyp33, Epg5, Afg3l2, pen-2, Ice2, Pcif1, tyn, CG15118, Pdp, ZIPIC, l(1)10Bb, su(sable), PMCA, Pex11c, CG42568, Dyrk3, Kdm3, CG8908, ND-49, CG17855, lobo, Polr2F, smid, CG33465-RB, mthl14,
pira, sfl, CG11200, Nufip, Pop4, Pits, Dg, Rab5, lqf, Smurf, Tpr2, alpha-Man-Ib, foi, RpL41, CG11523, CG31195, CG5989, CG43229, CG14561, CG5214, nolo, Psf3, PCNA, CtsL1, retinin,
mst, His2Av, Vap33, CG33170, CG12065, Mo25, stck, SmE, CG9107, eco, CG16833-RB, CG11109, CG1360, Spn28Db, Hsp83, Tgs1, plum, Rrp46, sesB, CG8927, CG12213-RB, Dlip2, spoon, CG10914, Mgat1,
CG2201, CG32409, mRpS6, hoip, Ufd1, Atg17, CG14762-RA, vir, G9a, D19A, dre4, Or67b, CG14210, kcc, VhaAC45, Lk6, Df31, Sec23, gro, CG31637, CG32679-RA, TM9SF4, Galphai, Plp, chm-RA,
mbt, alph, H, RpS21, vig2, IFT43, TfIIS, Pkc98E, CHOp24, Not1, Usp10, CG9577, fab1, P5CDh1, sav, bib, Brms1, UQCR-Q, Rrp5, Pect, CG5180, CG34001-RA, CG5174, ZnT63C, ATP7,
JMJD6, CG46311, DnaJ-60, AGO2, Npl4, CG11779-RA, CG12929, tun, EMC4, CG32856, CG34039-RA, Patr-1, CG4313, CG9986, Nph, CG12236, CG14650, Upf1, mu2, CG34203, TTLL4B, Adf1, MICAL-like, CG5199, RpS28a,
HIP, hd, CG10462, Creld, Paip2, mRpL47, CG34001, BBS1-RA, Ku80, Krn, Su(var)205, CG4612, fwe, CG31033-RE, Meltrin, Rack1, Ice1, CG31619-RB, Eh, CG1648, px-RC, CG2794, CG11474, CG3163, chn,
cnk, Sin3A, nmo, dos, Tis11, CG6583, CG32301-RC, Srp54k, CG10561, Mef2, Gp150, Ns2, Grx5, IntS8, Son, CG14805, Hsp110, ATPsynF, unc-119, CG4338, alphaTub84D, Dek, Smn, Cdk2, MCU,
PGAP3, Crtc, Pask, CG14767, Ptp10D, ssx, rho-6, crok, MAN1, lin-52, unc-5, fz4, CG6340, IFT57, PolA2, nsl1, Rheb, 4E-T, lost, r-l, CG2906, CG32576, Ts, Golgin97, alpha-Man-Ia,
Roc2, sax-RA, B-H1, Sf3b6, Sym, Dlg5, SLIRP2, Abp1, CG32107, IntS4, CG9030, rump, eIF4A, uzip, mRpL12, CG16952, Dlic, RpL13, Xe7, Appl, AGO1, INPP5E, eIF3f1, unk, chic,
Aats-gly-RB, Rab2, Sirup, Nelf-A, hook, CG18343, c11.1, Nedd8, Nt5c, CG14647, PGRP-LE, tsr, CG13531, pbl, Tfb4, nudC, TfIIEalpha, CG14764-RA, SC35-RB, Mi-2, SdhBL, CG16711, CG5478, CG6592, ana2,
Zcchc7, Polr2E, nxf4, nuf, CanB, eIF3l, CG1703, CG11838-RB, Agpat2, Dora, Wdr37, CG11267, unc-104, tkv-RC, CG5880, RpS23, Ets96B, Cypl, Hs6st, FucT6, Sar1, Ubc10, CG1663, frtz, Dpy-30L1,
Pez-RA, asp, Nurf-38, dbeta3GnT, RpL22, Mrtf, CG18659-RA, Dus1, Orc3, fs(2)ltoPP43-RB, Sec61beta, PDCD-5, Dref, gzl, CG3651, Acyp2, CG11122, tkv-RA, CG15465, CG34164, RpS19a, Mocs2B, Sap47, CG6015, Syx1A,
Nop56, PolG2, ND-MNLL, Dhc36C, ebo, Larp7, CG6325, CG32955, Axs, CG34290, MED10, CG18081, PIG-C, CG30096, CG32066, mthl2, beta'COP, RhoGAP15B, homer-RB, fry, Drsl6, exu, Cf2, CG15308-RB, CG31149-RA,
Tailor, brun, CG42361, CrebB, CG9663, CG42680, CG14764-RB, fz3, CG14223, CG2076, Csp, hop, pug, CG14710, CG6299, ksh, CG4239, pk, Mocs2A, CG30373, CG5292, CG33170-RA, tay, CG30289, Use1,
Hel25E, Hers, CG15747, Hcf, La2, CG11138-RC, cass, mus301, Nak, Rnb, Atg8a, CG7546, CG12698, CG11396, pdgy, CG8668, beat-Ia-RA, Atpalpha, Tes, Etf-QO, CG13667, mei-38, CG4598, eIF2Bepsilon, CG2006,
moi, CG30427, Sans, Usp14, Cpsf160, GCS2beta, CG42512, aux, Moca-cyp, CG10512-RA, NANS, HDAC6, Pak3, MYPT-75D, mia-RA, Art1, htk, Prosbeta2, Polr3A, cindr, RpL23A, Fuca, MFS18, LanB2, Top3alpha,
Prtl99C, l(2)k10201, Sas-6, CG5828, TTLL4A, CG11777, RpL21, Ulp1, mud, CG10947, Cyp1, Polr1E, eIF1A, tum, CG13484, Diap1, CG14321-RA, robo-RB, MnM, CG11586, flfl, CG33493, Hsp60A, CG9992, Ttc19,
Myo31DF, nAChRbeta3, sei, CG4294, CG8064, ssp, mute, CG15517, ics, CG10948, U2af38, Stat92E, eEF2, CG3520, trio-RA, Rap1, snRNP-U1-C, slv, anon-WO0172774.138, PolE4, Prosbeta2R2, Grip75, mRpL11, CG10418, Ciz1,
Non2, SRPK-RC, CG10543-RC, spin, Pfrx-RA, PIG-Q, CG1910, Brd8, BthD, CG14635-RA, CG7289, CG13896, CG7376, CG12986, Phb2, ND-B14.5B, nito, kel, wuho, Alg9, Lam, mge, CAHbeta, Pp1-87B, Ntf-2,
Eph-RC, CG14103, Wbp2, GLaz-RA, CG9380, Bem46, CG4860, koko, Rme-8, EloC, Cul4, Sf3b3, Gprk1, Rnf11, Art7, CG14767-RB, ced-6, Cog2, CG14414, RpS10a, CG7879, CG8531, CG3407, mEFTs, Sry-beta,
wgn, CG3277, tyf, SCaMC, Nf1, CG7871, Mob2, CG4707, RhoGAP19D, Rab35, qtc, CG7943, cmet, CkIIalpha-i1, Tim8, DCTN1-p150, CG32243, uex, PRAS40, Acf, PrBP, Vps39, CG2321, Met, Rm62,
Ehbp1, qkr58E-1, Chi, Ras64B, Mcm5, CG32763-RA, eRF1, nero, CG3104, PCID2, CG11123, CG15445, HP5-RB, Osi8, Taf10, CaBP1, ArfGAP3, Taf9, CG31169-RB, BtbVII, Trxr1, Drat, CG42488, CG33203, RpL13A,
CG11737, CG31041-RA, unc-13, CG17209-RC, Slmap, RagC-D, CG15824, CG45086, dmt, RpS29, CG10602, CG4119, Vps20-RA, CG4853, g, RabX1, Cap-D2, Ino80, rg, Usp1, Atf-2, Ctr1A-RA, jagn, RfC3, dome,
Rbm13, spag, CG1965, Actbeta, Sulf1, NTPase, CG12081, RpL7-like, CG17636-RA, cta, Fum1, Bruce, Bap170, puc, nAcRbeta-21C-RB, ND-ASHI, Drep2, ssp3, CG14656-RA, Bap60, Hsdl2, CG32579, CG14965, Pdss2, Caf1-105-RA,
Mad1, Vha68-1, CG12379, Task6, CG6023, mtSSB, Ndc80, CG10903, Cip4, Rop, PolI, Ndfip, RpS18, EDTP, CG10866, CG1265, Oatp30B, Klp67A, ATPsynO, Spx, CG30380, Mad, CG16718-RB, Mkrn1, Socs16D-RA,
Rel, Oga, CG8389, nrm, Art4, Rtc1, Pdi, CG9008, Acn, vari-RB, dsd, PDZ-GEF, CG15356, Hakai, CG1896, Mov10, mRpS17, Rbp1, Gug, CG10353-RD, Oda, mTor, CG10809, SRPK-RA, Dhdds,
betaGlu, CG17597, mys, Fkbp12, Fer3, Snx3, cnn, CG33635, upSET, BicD, Asator, HmgZ, zip, CG33932, Spn-RA, Tango10, Cndp2, CG15111, Pop1, Tudor-SN, Pak, CG8613, CG3529, CG10948-RB, Nup205,
Su(var)3-9, ago, kdn, CG12155, Br140, pps, tej, CG12159, mus304, CG32554, Pomp, hts, S6kII, mei-218, koi, p38b, hfw, dock, RhoGAP93B, pch2, Rab8-RA, CG12054, Lap1, PlexA, Kap-alpha1,
CG7071, AP-1sigma, Fkbp59, CG17660, DAAM, Eaf, Gen, Sep4-RG, Ntf-2r, bonsai, SsRbeta, sick, mth, Glos, ec, RpS3A, Sting, csw, Prosalpha6, kibra, ben, Sxl, CG13893, CG11608-RA, Phf7,
vas, RpS17, bam, CG42740-RA, pcm, CG34054-RA, MCPH1, CG42699, Sec20, pan, RtGEF, Atg16, Tbca, Tsr1, timeout, CG14995, D19B, CG9150, Ctr9, cue, Papss, SdhC, HINT1, ND-B14.5A, RNF220,
E(bx), Plap, BRWD3, dx, Axud1, CG14969, TAF1B, CG34408, angel, rut, CG9215, Kpc1, rux, CG15356-RA, CG30115-RE, CG12929-RB, CG43739, CG14929-RA, Rnp4F, CaMKII, CG9044, CG10177, Bug22, NaPi-III, CG11777-RA,
CG31064, CG1637, CG14796-RA, CG11414, CG3626, YME1L, Vps52, CG4476, AspRS, RpS14a, mRpS16, Dhc64C, IleRS, Moe, JIL-1, Gmap, AsnRS, 1, LysRS, SNF4Agamma, fs(2)ltoPP43, RanBPM, RpL37-1, STUB1, lectin-28C,
CG11409, RpL28, CG12299, CG4627, Idh3a, NUCB1, Pa1, Tom70, Tsp96F, bys, Aats-lys-RC, eIF4B, BubR1, vis, CG1529, CG8478, Caf1-180-RB, dsd-RA, CG18815-RA, rpk, Rsbp15, slmb, sff, usp, Sap30,
bsf, Tsen54, Nse1, CG30020, bl-RB, bdg, CG13800-RA, bbc, rpk-RA, CG14408-RC, Nprl3, Tep3, CG6878, ND-AGGG, DCP2, CG42260-RA, Neb-cGP, CG32706, wkd, mei-S332, Tsp42Ee, CG8176, l(3)82Fd-RB, hyx, Atox1,
msn, Hecw, CG34054, pad, CG31064-RE, Larp4B, CG12077-RA, Dh44, Pc, Gyc76C, Dok, CG12121, snama, Syx6, ATPsynC, brat, CG15561, slmo, CG3918, CG6885, EMC6, Prosbeta1, Egm, CG14907-RB, tlk-RC,
CG2931, CG7369, CG4230, Aef1, Cyp40, Art8, MagR, Sur-8, yrt, Cyp6a16, pst-RE, CG14200-RA, Ptpa, Mccc1, CG9795, CG5131, mRpL39, rhea-RA, CG18065-RA, CG9018, kz, CG9328, Swt1, CG1486, CG32705,
bocks, ATP6AP2, CG45099, mxc, CG5087, Usp16-45, Nsun2, CG1416, CG3437, cdi, CG17636, cav, Flad1, Atg1, Cpr60D, Rubicon, Alhambra, MED27, tHMG1, Ibf1, CCT2, RpS15, Pvr-RA, mRpL37, Ndf,
CG32679, CG11168, Cse1, CG2694, EloB, CG34308, Trax-RB, ATPsynE, CG11808, Nle, Non1, CG13551, CG11178, Polr2D, CG17266, Dcps, AspRS-m, galla-1, msl-3, Ing3, Sgt, CG2991, CG2852, Cpr, CG15208,
Rlip, Lasp, CG16736, CG9948, botv, Fas1, CG12016, PolA1, BEAF-32, jog-RB, beta4GalNAcTA, nclb, RpL32, bcn92, CG32016-RC, CG12608, SmB, CG32812, CG8788, Pif1B, fs(1)Yb, CG16888, l(2)tid, Ttd14, CG5823,
CG43293, RpS25, Polr2H, CG4972, tef, Sep5-RB, ND-SGDH, cos, Boot, eag, CG12159-RA, CG34132, Syx13, Oseg2, Scsalpha1, BcDNA.GH03108, CG8003, CG14635, CG13148, CycT, CG15814, msb1l, CG12728, HDAC4-RB, CG1998,
Dgp-1, Syb, CG31279-RB, Ubr3, CG42336, Nup153, Vha26, Claspin, PhKgamma-RA, Pgant5, CG7945, dor, CG14879, dro6-RA, CG5808, wda, E(var)3-9, CG33981, RanBP3, CG11857, CG12194, Spt-I, Ublcp1, Raf, Svil,
Fem-1, KLHL18, Gnptab, l(2)gl, Ufl1, RpS15Aa, CG13372, Incenp, CG14966, Prosbeta6, CG31123, RpL36, CG10927, COX6B, nrv2, CG14762, yps, Agpat1, DCTN6-p27, CG17230, Nup50, gh06087, CG30105, Lrp4, CG33047,
Rip11, CG11089, Hus1-like, Ada2a, CG30122, Smyd5, CG5664, CG6961, pds5, mRpL16, bcd, sbr, lolal, CG6482, Mpp6, CG1513, step, CanA-14F, CycD, Myb, squ, Ns3, viaf, CG11608, Keap1,
Dis3-RA, nopo, MSBP, Snapin, l(2)k01209, RFeSP, EMC3, Sfxn2, Bicra, Sf3a1, Mrgn1, tant, CG8944, RecQ5-RB, CG4553, Nrx-IV, TAF1C-like, Arpc1, COX7A, Nop60B, Ppat-Dpck, Nup358, T48, CG14104, kug,
Zwilch, Saf6, CG33298, ctrip, dpr2, CG8312, TORIP, vers, dlp, ro, bbc-RB, BEAF-32-RA, NELF-B, LSm1, ast, CG13603, CG17219, stwl, Pur-alpha, CG14641, Lint-O, CG42542, eIF4E6, e(y)3, psq,
smg, DnaJ-1, Trp1-RB, Rab26, CG10405, IM18, Saf-B, RabX6, Dbp80, Arp2, Gp210, polybromo, RIOK2, CG13339, CG11279, ABCD, CG11456, tgo, Sox102F, Rpt4-RA, Spn, CIAPIN1, CG5555, Mpc1, CG10646,
CG7394, CG18731, PolE2, CG8600, CG12010, CG43062-RA, tweek, CG12617, CG6230, PpV, ACXD, Sap130, imd, CG2909, CG9945, Prx2, Vav, Ziz, Megf8, eIF6, bves, pgant10, Prp5, CG8861, Dpit47,
wfs1, Fib, side-VII, CG14442-RA, rictor, CG5885, Kap3, CG12849, RpL14, CG10332, da, Cul5, spirit, CG4293, CG13005, CG7920, MTF-1, rdgA, Men-b, CG42535, LeuRS-m, CG11844-RB, CG4820, cib, CG30051-RC,
ATPsynD, sra, subdued, CG15117-RC, Dim1, Sap-r, Sec16, S2P, myo, mRpL48, mam, Chd1, CG15881-RA, CG1575, spdi, CG1074, prage, mRpL17, ifc, BcDNA.GH09358, Mppe, ctp, CG9636, RhoGEF3, BORCS6,
Gclm, LSm7, CG9281, Non3, CG5726, Rbfox1, Ugt36A1, Serinc, Spt3, CG17233, CG1671, Polr1D, CG45049, geminin, CG11413, CG32626-RD, CG34315, Ptp69D, CG13806, Ctr1A, Ube3a, CG11560-RA, CG2926, gcl, solo,
mRpS18B, Prosbeta5, alpha-Spec, CG3308, Pal1, vari, CG34250, mus101, CG12219, CG5916, Cfp1, CG13623, SREBP, CG32832, RhoGAP1A, Dhx15, RpL24-like, Rad23, CycG, CG5500, AnxB9, mask, Vps33B, Mic26-27, Chrac-16,
Snrk, CG18549, TER94, CG11333, Mvd, Dph2, Tgi, CLIP-190, mip120, Nup93-2, CG11873-RA, Agps, CG33691-RB, MrgBP, Sry-delta, p115, Sin1, CG9205, Cont, CG4949, Arfrp1, eIF3a, Socs36E, NAT1, Lint-1,
RpL31, BORCS7, Rab39, Polr3D, QIL1, JhI-21, Fancm, Cpes, CG7744, Ets97D, CG7824, Chd3, ArfGAP1, fal, AIMP3, CG13689, inc, Obp47b, spi, CG7168, CG14764, CG6428, Paip1, Sos, CG1172,
Map205, CG14292-RA, Ptpmeg, CG42536-RA, Psf2, CG11638, CG4678, Syx5, EMC1, Ilk, CG34313, Pi3K92E, Ero1L, CG17681, BG:DS00941.11, wmd, BuGZ, su(f), CG14186, MBD-R2, Pvr, tko, CG7692, CG15535, Lrrk,
enc, GLaz, Calr, Dna2, CG10373-RA, kat80, Ythdc1, TRAM, shi, Xrcc2, HP5, CG14235-RA, CG5757, CG10516, mRpS18A, Tao, 0670, CG5013, Aps, toy, CG5116, nmdyn-D6, CG3156, l(3)82Fd-RJ, Taf7,
Asap, spt4, Srp14, CG33632, Rap2l, FDY, Amun, wek, ScsbetaA, CG12321, cactin, CG31928, CG2247, Cbl, Lrr47, heph, Swip-1, Aduk, CG3009, Tsp42Ed, sud1, CG11052, Sou, sec24-RA, rhea,
CG10395, Src64B, CG43844, Rrp47, ytr, RpL39, CG12576, Septin4, CG11247, Mur2B, E2f2, Plc21C, ncm, CG9216, Rpp25, cnc, CG14036, ssh, scra, Pex1, CG8388, BCL7-like, CG12818, mRpL3, stc,
CG4360, alt, smo, CG2875, Rpn13, tkv, mRpL33, Lsm12a, Amph, Cdk4, Cp110, SkpA, CG7728, Pten, CG32017, Pax, Ibf2, XRCC1, CSN8, eIF3b, CG4080, CG4615, CG17370-RC, Usp32, RpS12,
D1, CG6843, CG2186, CG1951, CG17494-RB, Abl, OXA1L, CG9135, sip3, RhoU, CSN3, Cdc37, CG5149, gkt, snz, AQP, Tlk, E2f1, Adar, CG30338, CG7903, Trax, Pif1, CG14442, par-6,
z, meigo, l(1)G0289, CheA56a, CG11417, l(3)04053, Glg1, bmm, CG8132, Cat, CG4537, Plod, bif, Sfmbt, CG6983, Zyx, koi-RA, CG9171, fs(1)N, CG15117, CG30156, Apl, Rab8, CG1662, CG10340,
Cap-RA, Sema2a, r, Past1, Cct5-RB, CG11444, CG17625, Syn2-RE, Saysd1, RpS2, Su(dx), hebe, Miro, mbm, Tip60, CG4896, PIG-U, CG11076, Act42A, Dcp-1, Caf1-55, RpS27, mi, CG15375, Kots,
CG3902, Nup188, Tpt, CG8281, CG31626, Med, CG43736, SkpB, Desat1, CG7914, Mtpalpha, CG42361-RA, bug, spn-B, wol, aus, Crk, elm, Rs1, REG, Reps, mms4, CG15141, Ufd4, Slu7,
Nf-YC, ASPP, CG10057, Mcr, CG1607, Ddx56, fuz, HDAC1, CG7367, Rexo5, CCT5, CG3698, Vps8, CG15073, 14-3-3zeta, Afti, Ugt35D1, Tak1, Nxf3, mri, cic, wake, tud, Npc1a, mtd,
Zmynd8, CG6005, Gmd, CG17002, CG10803, snRNP-U1-70K, dj-1beta, MAPk-Ak2, NFAT, HDAC4, spas, CG15715, CG8950, cv, oys, U2A, Xpd-RA, CG10232, CG13775, CG6999, CSN6, Syx18, Trs23, CG9921, RpL36A,
tw, row, mRpS25, FLASH, ND-18, shot, Nin, Hsc70-5, Nup133, CG5558, Orai, RpL19, CG2202, kis-RA, omd, CG31922, FBXO11, AP-1sigma-RA, CG17829-RC, CG6465, CG4281, mip130, Pgm2a, Rab14, hep,
CG13630, CG3662, stl, Stt3A, Sms, Rbf, RpL29, GC1, Rbcn-3B, CG8726, CG33977-RA, l(3)73Ah, Asx, sax, Ugt316A1, CG11597, Kif3C, Tpst, CG5439, GlcAT-S, WASp, strat, TMS1-RA, eIF2alpha, Hipk,
rdgBbeta, Hinfp, His3.3B, EMC5, dco, fmt, CG17544, CG10874, CG32573-RA, Nup35, CG12213, Sumo, POSH, agt, CheB93b, GAA1, pod1, CG43190, mRpL1, Rsph3, form3-RA, chico, Hr39, CG2887, Gfat2,
CG9114, RpS24, AstA-R1, CG14200, Fam92, cpo, Stt3B, CG18213, norpA, Taf6, Fnta, mats, CG7646, CG1492, Sec24CD, Xpc, CG13501, SpdS, CG3744, Chpf, DIP2, Frl, Bin1, rgr-RA, kin17,
CG42245-RA, Rpn10, Asph, su(w[a]), PIG-V, CG3548, Sirt7, THADA, CG11638-RA, scu, CG7518, Kap-alpha3, Mdh2, MFS15, HisRS, VhaAC39-2, Rbp2-RB, phtf, Ubc6, l(2)gd1, Nemp, Scgalpha, CycY, CCT1, Ccdc114,
Wnk, Hem, Polr2J, Kat60, 312, CG11811, CG3420
